NIPBL (NIPBL cohesin loading factor)
Homo sapiens, TransmiR v3, ChIP-seq

Level 1: binding at a predicted promoter (104):
hsa-mir-4768, hsa-mir-6754, hsa-mir-1179, hsa-mir-3680-2, hsa-mir-130a, hsa-mir-373, hsa-mir-3648-2, hsa-mir-6800, hsa-mir-4442, hsa-mir-670, hsa-mir-5087, hsa-mir-10396a, hsa-mir-8485, hsa-mir-6736, hsa-mir-4420, hsa-mir-4507, hsa-mir-26b, hsa-mir-183, hsa-mir-639, hsa-mir-7974, hsa-mir-4747, hsa-mir-4706, hsa-mir-10400, hsa-mir-629, hsa-mir-3688-2,
hsa-mir-564, hsa-mir-200c, hsa-mir-4728, hsa-mir-6724-3, hsa-mir-6724-4, hsa-mir-6724-1, hsa-mir-5706, hsa-mir-4508, hsa-mir-663a, hsa-mir-1284, hsa-mir-7-2, hsa-mir-12136, hsa-mir-4708, hsa-mir-6859-2, hsa-mir-4539, hsa-mir-3648-1, hsa-mir-3128, hsa-mir-29b-2, hsa-mir-10397, hsa-mir-6788, hsa-mir-129-2, hsa-mir-6073, hsa-mir-548f-3, hsa-mir-2116, hsa-mir-568,
hsa-mir-151a, hsa-mir-425, hsa-mir-6724-2, hsa-mir-3680-1, hsa-mir-1302-2, hsa-mir-3928, hsa-mir-10401, hsa-mir-640, hsa-mir-548at, hsa-mir-1180, hsa-mir-5093, hsa-mir-4537, hsa-mir-30c-1, hsa-mir-6810, hsa-mir-6772, hsa-mir-4447, hsa-mir-1302-3, hsa-mir-191, hsa-mir-548h-2, hsa-mir-4437, hsa-mir-6752, hsa-mir-6505, hsa-mir-5692b, hsa-mir-6883, hsa-mir-659,
hsa-mir-10396b, hsa-mir-1226, hsa-mir-1302-10, hsa-mir-4638, hsa-mir-5787, hsa-mir-141, hsa-mir-3675, hsa-mir-4472-2, hsa-mir-8078, hsa-mir-4746, hsa-mir-6719, hsa-mir-10395, hsa-mir-5196, hsa-mir-10523, hsa-mir-5010, hsa-mir-30e, hsa-mir-7845, hsa-mir-4538, hsa-mir-4429, hsa-mir-6787, hsa-mir-6529, hsa-mir-371a, hsa-mir-29c, hsa-mir-625, hsa-mir-6842,
hsa-mir-339, hsa-mir-372, hsa-mir-6871, hsa-mir-96

Level 2: binding at a promoter supported by high-throughput data (203):
hsa-let-7a-1, hsa-let-7d, hsa-let-7f-1, hsa-mir-101-2, hsa-mir-103a-2, hsa-mir-106b, hsa-mir-1178, hsa-mir-1236, hsa-mir-1244-1, hsa-mir-1255a, hsa-mir-1266, hsa-mir-1273d, hsa-mir-1276, hsa-mir-128-1, hsa-mir-1288, hsa-mir-1290, hsa-mir-1291, hsa-mir-1292, hsa-mir-1294, hsa-mir-1302-11, hsa-mir-1306, hsa-mir-1307, hsa-mir-130b, hsa-mir-1322, hsa-mir-148b,
hsa-mir-1537, hsa-mir-1539, hsa-mir-185, hsa-mir-21, hsa-mir-210, hsa-mir-22, hsa-mir-2355, hsa-mir-2467, hsa-mir-25, hsa-mir-301a, hsa-mir-301b, hsa-mir-30a, hsa-mir-30b, hsa-mir-30c-2, hsa-mir-30d, hsa-mir-3119-2, hsa-mir-3122, hsa-mir-3130-2, hsa-mir-3157, hsa-mir-3158-1, hsa-mir-3162, hsa-mir-3163, hsa-mir-3165, hsa-mir-3177, hsa-mir-3181,
hsa-mir-3192, hsa-mir-3198-2, hsa-mir-320e, hsa-mir-3611, hsa-mir-3618, hsa-mir-3652, hsa-mir-3654, hsa-mir-3655, hsa-mir-3659, hsa-mir-3677, hsa-mir-3679, hsa-mir-3909, hsa-mir-3916, hsa-mir-3940, hsa-mir-4258, hsa-mir-4295, hsa-mir-4312, hsa-mir-4326, hsa-mir-4440, hsa-mir-4441, hsa-mir-4449, hsa-mir-4457, hsa-mir-4458, hsa-mir-4470, hsa-mir-4479,
hsa-mir-4482, hsa-mir-4485, hsa-mir-4506, hsa-mir-4511, hsa-mir-4515, hsa-mir-4517, hsa-mir-4525, hsa-mir-454, hsa-mir-4646, hsa-mir-4651, hsa-mir-4676, hsa-mir-4684, hsa-mir-4690, hsa-mir-4691, hsa-mir-4695, hsa-mir-4709, hsa-mir-4723, hsa-mir-4727, hsa-mir-4729, hsa-mir-4745, hsa-mir-4748, hsa-mir-4749, hsa-mir-4750, hsa-mir-4753, hsa-mir-4755,
hsa-mir-4766, hsa-mir-4796, hsa-mir-4800, hsa-mir-4999, hsa-mir-5009, hsa-mir-5088, hsa-mir-5094, hsa-mir-5187, hsa-mir-544b, hsa-mir-548ar, hsa-mir-548aw, hsa-mir-548d-1, hsa-mir-548l, hsa-mir-550a-1, hsa-mir-555, hsa-mir-5585, hsa-mir-5682, hsa-mir-5690, hsa-mir-5697, hsa-mir-588, hsa-mir-593, hsa-mir-597, hsa-mir-6079, hsa-mir-609, hsa-mir-611,
hsa-mir-6125, hsa-mir-6133, hsa-mir-616, hsa-mir-627, hsa-mir-630, hsa-mir-635, hsa-mir-637, hsa-mir-638, hsa-mir-641, hsa-mir-648, hsa-mir-6501, hsa-mir-6515, hsa-mir-6516, hsa-mir-658, hsa-mir-6721, hsa-mir-6723, hsa-mir-6726, hsa-mir-6728, hsa-mir-6729, hsa-mir-6733, hsa-mir-6735, hsa-mir-6737, hsa-mir-6739, hsa-mir-6741, hsa-mir-6746,
hsa-mir-6751, hsa-mir-6755, hsa-mir-6759, hsa-mir-6762, hsa-mir-6764, hsa-mir-6766, hsa-mir-6767, hsa-mir-6769a, hsa-mir-6783, hsa-mir-6785, hsa-mir-6786, hsa-mir-6791, hsa-mir-6793, hsa-mir-6798, hsa-mir-6799, hsa-mir-6801, hsa-mir-6806, hsa-mir-6812, hsa-mir-6819, hsa-mir-6825, hsa-mir-6833, hsa-mir-6838, hsa-mir-6839, hsa-mir-6840, hsa-mir-6847,
hsa-mir-6851, hsa-mir-6856, hsa-mir-6857, hsa-mir-6859-1, hsa-mir-6859-3, hsa-mir-6862-1, hsa-mir-6869, hsa-mir-6877, hsa-mir-6878, hsa-mir-6879, hsa-mir-6884, hsa-mir-6890, hsa-mir-6894, hsa-mir-6895, hsa-mir-7-1, hsa-mir-7106, hsa-mir-7109, hsa-mir-7113, hsa-mir-761, hsa-mir-766, hsa-mir-769, hsa-mir-7706, hsa-mir-7976, hsa-mir-8066, hsa-mir-8086,
hsa-mir-93, hsa-mir-940, hsa-mir-942
